# clathrin-dependent endocytosis

Organism: Homo sapiens
Source: miEAA, miRPathDB GO Biological process mature

microRNAs (5):
- hsa-miR-106b-5p
- hsa-miR-34a-5p
- hsa-miR-4272
- hsa-miR-92a-3p
- hsa-miR-93-5p
